utilization of carbon source: decreased (ethanol)
Nakaseomyces glabratus CBS 138, Candida Genome Database phenotype annotations

Parent terms: is a utilization of carbon source: decreased

Genes whose perturbation gives this phenotype (1):
- ICL1 (isocitrate lyase 1): null, haploid, classical genetics PMID:30808979
